Disease: neurodevelopmental disorder with spasticity and poor growth
Species: Rattus norvegicus
Database: Rat Genome Database disease ontology annotations
Description: An autosomal recessive intellectual developmental disorder characterized by axial hypotonia, delayed psychomotor development, poor feeding, and failure to thrive with onset in early infancy that has material basis in homozygous mutation in the UFC1 gene on chromosome 1q23.
Identifier: DOID:0070421
Synonyms: NEDSG; UFC1-RELATED CONDITION
Parent terms: is a autosomal recessive intellectual developmental disorder; is a Growth Disorders; is a Muscle Spasticity
Evidence codes: ISO sequence orthology

Genes annotated directly (1):
- Ufc1 (ubiquitin-fold modifier conjugating enzyme 1): ISO from OMIM; ISO from ClinVar PMID:25741868
